# EIF4E

Organism: Homo sapiens
Source: miEAA, miRTarBase mature

microRNAs (57):
- hsa-miR-505-5p
- hsa-miR-588
- hsa-miR-455-3p
- hsa-miR-4716-5p
- hsa-miR-3187-3p
- hsa-miR-373-5p
- hsa-miR-6077
- hsa-miR-6131
- hsa-miR-6848-3p
- hsa-miR-4755-3p
- hsa-miR-3688-5p
- hsa-miR-345-3p
- hsa-miR-6506-5p
- hsa-miR-125b-5p
- hsa-miR-6833-5p
- hsa-miR-4302
- hsa-miR-548s
- hsa-miR-4701-5p
- hsa-miR-619-5p
- hsa-miR-371b-5p
- hsa-miR-4422
- hsa-miR-4760-3p
- hsa-miR-7-5p
- hsa-miR-644a
- hsa-miR-124-3p
- hsa-miR-141-3p
- hsa-miR-4289
- hsa-miR-372-5p
- hsa-miR-769-5p
- hsa-miR-3190-3p
- hsa-miR-6504-3p
- hsa-miR-616-5p
- hsa-miR-497-5p
- hsa-miR-125a-5p
- hsa-miR-7151-3p
- hsa-miR-145-5p
- hsa-miR-6843-3p
- hsa-miR-5089-5p
- hsa-miR-4781-3p
- hsa-miR-6835-3p
- hsa-miR-4732-3p
- hsa-miR-4435
- hsa-miR-4319
- hsa-miR-197-3p
- hsa-miR-891a-3p
- hsa-miR-670-5p
- hsa-miR-4438
- hsa-miR-371a-5p
- hsa-miR-16-5p
- hsa-miR-96-3p
- hsa-miR-7113-3p
- hsa-miR-6790-3p
- hsa-miR-1-3p
- hsa-miR-4752
- hsa-miR-34c-3p
- hsa-miR-3663-5p
- hsa-miR-6821-3p
